Organism: Homo sapiens
Source: GTRD 20.06 (part 5 of 10)
Method: at least one ChIP-seq meta-cluster of the factor in the promoter, -1000 to +100 bp from the transcription start site

Bound genes, continued:
AL357314.1, PTPN12, ZNF581, PRKCB, BTK, OPALIN, NDUFB3, TMEM54, TAS1R3, CCDC148, ZNF223, ENSG00000249152, PLPP6, MAU2, MIR6745, CLASP2, VDAC1P9, TMEM225B, SH2D3C, PKP3, PANK3, ENSG00000225173, AC096649.1, MIR4477A, AC022364.1,
MIR6779, PPM1K-DT, SLC1A4, ENSG00000279255, TMEM121B, LYSMD1, RHOT1, RNU4-71P, STUM, ACSL3, PLAG1, ACOT12, YES1, RNU1-42P, SNORD37, TIMP2, SEC23B, MAP3K4, AP001094.1, CACNA1I, AC002470.1, LINC00254, USP48, ENSG00000280242, NFRKB,
ATP5IF1, SNORD3J, PAX6, TULP1, ENSG00000205716, ENSG00000234425, RNU1-32P, EZH1, DMXL1, AC104389.2, AC008443.4, AC068880.2, MANSC1, DACT2, PSMD6, ELOF1, MIR3153, PCAT7, PACS1, HMGA2-AS1, CKB, MTG1, AL121748.1, SRP72P2, ACTR1A,
VWDE, FAR2, HACE1, FUBP3, LDHC, ADGRF4, CAMK4, CHRM2, SNX30-DT, XAGE5, TUT4, ANKRD10, EPHA5, EEF1AKMT1, FEN1, AC027088.2, LDLRAP1, CD83, MAPK4, NUDT17, DPH7, AC099509.2, ENSG00000276210, HOXB-AS1, SPNS2,
SRCIN1, AC004233.2, ENSG00000279447, DPPA5, EFCAB5, ENSG00000141979, UBASH3A, AP1G2, AHRR, CCDC194, RIMS2, COX14, AK5, SUV39H1, TTC7A, LYSMD2, TLR1, PPP2R2D, ENSG00000255136, ZNF695, CA3, ENSG00000259641, C12orf42, GBP5, LYRM1,
NDUFS8, LOC124900291, ENSG00000246560, C17orf47, PHF20, TRIM8, NCR2, TMEM131L, PRMT9, ENSG00000185221, BSG, C11orf96, COPB1, RPS26, CAPN1, SUN5, PTPRH, ZNF500, ENSG00000273433, LOC124906209, RPS4XP18, ZNF367, AC010223.1, CYBA, MDM2,
CEP295NL, RNA5SP144, CT45A1, ENSG00000271198, ENSG00000256725, AC008703.1, LOC107985688, TRIR, NLK, NTN4, NACA4P, TMEM33, AC004597.1, RASA1, C18orf54, ENSG00000253606, EDNRB, TWSG1, ZNF782, SFRP1, ENSG00000230515, ZNF778-DT, PRELID3B, ZNF175, INAFM1,
NEB, PHOSPHO2, ENSG00000258300, ENSG00000223650, RUFY1, LOC196469, KHDRBS3, ZNF610, TMPRSS11B, DPYSL5, RN7SL160P, TOP3B, SLC35B3, CADPS2, ENSG00000264545, SIRPG, ENSG00000271163, ENSG00000250030, KANSL1L, FLCN, ENSG00000255045, METAP2, AC005906.2, AC005537.1, AC010634.1,
HERC4, VAMP3, OAS3, AC022706.1, ARPIN-AP3S2, ENSG00000249572, H3P9, HHATL-AS1, OASL2P, ENSG00000256917, SLC30A8, MANCR, SNORD42B, AC007036.1, QTMAN, RPA1, MIR4531, AC067852.3, ENSG00000253688, AASDH, ENSG00000283179, HOXB5, H3P3, SGTA, PKN1,
HMGN1P33, ZFAND3-DT, LRRC45, HSBP1L1, ETFBKMT, DTX3L, RPS2P40, EPIST, CDCP1, SRP54, ENSG00000159216, ENSG00000116957, MIR4479, SELPLG, FRG1BP, ENSG00000251357, RAD18, SRSF11, RIMS4, AL035420.3, NT5DC1, FAM149A, MIR7974, ENSG00000237661, DAAM1,
AL354794.1, RNA5SP133, KIF3AP1, PKD1P3, MRPL49, ANKRD62P1, SMAP2, SLC30A7, ENSG00000272917, BLCAP, LRPPRC, DDX3X, ENSG00000241282, DDX50, GOLGA8A, GIMAP1-GIMAP5, ENSG00000249098, LINC02984, ATP6V0D1, LIPH, VSTM2B, ATP13A4, RNU7-116P, SGSM1, RN7SL1,
TMEM11, BCL9L, USPL1, TTC6, TSEN34, KXD1, SLC60A1, COX15, PCDH9, LOC124904535, AC092068.1, SBDS, NCKAP1L, AL354707.1, MIR34B, ARMC9, SEPHS1, ENSG00000229694, TAPBPL, TECR, UBLCP1, BCDIN3D, SEC61G, MIR4536-1, TROAP,
ENSG00000225513, AL139424.1, ZFP36, ATP5F1B, LANCL3, ENSG00000260608, ANTXR2, RPP21, PTDSS1, LARP1BP1, COSMOC, PLCD3, AC244453.2, ENSG00000235563, AC017116.1, ENSG00000233830, DTD1, YRDC, AL356489.1, ENSG00000250979, FNTA, CYB5R5, ITK, ACAT2, UGT1A6,
SIGLECL1, ENSG00000261072, SLC25A39, FSCN2, ARF3, CFAP74, ENSG00000234383, SLC4A4, IMPACT, TMT1B, RNPEP, ENSG00000273345, ZNF653, APBB1IP, MIR3124, ASB1, SPPL2A, TMED7, AC121338.2, C16orf46, AL512652.1, TTC19, LUZP1, NIPAL1, BRF2,
ENSG00000272146, ZNF467, ERCC6L, ENSG00000215177, ENSG00000225142, RNU1-1, ATF7, AC073389.1, LOC791091, FGF8, ENSG00000197943, ZNF624, AL355803.1, TPPP, ZSWIM6, PPP1R8P1, IFITM5, RBPMS2, AC020928.2, GAB4, EEIG2, ARRDC3-AS1, ZPLD2P, MRPL24, SLC44A3,
UFM1, Z93930.3, GRIK1, IGDCC4, LOC124900267, ENSG00000249790, PRRC2C, CLU, EPB41L1, TNRC6C, ENSG00000226048, ADM, SEPTIN5, UST, SERPINA10, SMC1B, CENPP, ENSG00000249049, BTLA, RAB44, REXO2, GAREM1, RNU6-35P, MAPKAP1, EFCAB12,
LINC02831, NRXN1-DT, EXOC5P1, RPL21P50, AL356108.1, CTNS, ZDHHC6, GNA15, MEF2C-AS1, CD33, ARL3, LOC105377134, ENSG00000256206, CLEC7A, TRAPPC4, PRPF18, TAOK2, AC092296.4, PAX8-AS1, PNMT, ZNF227, SLC30A6, CSKMT, ZFAT, DOCK9,
ENSG00000234607, COPS7A, ACAA1, AC073046.1, CATSPERZ, VWF, XPO5, GOLGA7B, ENSG00000254332, DNAJC18, ENSG00000267561, PIGM, IGFBP7-AS1, RIMOC1, AAK1, NDUFAF8, RPS18, ENSG00000230637, SYNJ2BP, UCHL1, CLEC10A, KCTD21, SPNS1, SLC2A9-AS1, OCLN,
ITGAE, CCDC126, ENSG00000225240, ENSG00000224358, SLC35F4, DDX1, LRRC59, UBB, PABIR2, ENSG00000254699, AGAP5, ENSG00000280121, ENSG00000230138, SLC66A1LP, ENSG00000278324, ATN1, ENSG00000260340, STRIP2, TNFRSF10A, GMCL2, ENSG00000279361, ZNF774, ENSG00000225264, CRIP3, RNU6-559P,
LOC105369329, TIE1, ENSG00000250349, ZBTB20-AS1, FANK1, TSPAN32, ABHD2, ANKRD42-DT, RTN4, FKBP1A, MCF2L2P1, C11orf40, ENSG00000267750, HSD11B2, GGA3, COL14A1, MAIP1, RHCE, KIAA2012-AS1, LOC105373346, AL691482.3, OSBPL9P5, AC243829.1, MAPRE1, DSN1,
AL592466.1, MYL6B, ENSG00000233170, LINC00690, TRMT44, DES, AL451007.2, TDRD5, AP003096.1, AKR1C1, MAOA, FTO, MIR4672, TBC1D10B, SFXN4, PARP12, RNU6-1105P, ENSG00000279367, KCTD9, SWAP70, NDRG1, ENSG00000253853, ENOPH1, NBPF26, SNRPN,
GDA, LOC105377603, RAB14, ADRA1D, RNU1-19P, ZNF763, R3HDM1, ERBIN, SGO1, ALDH1L2, PRICKLE2-AS1, RN7SL863P, ITGB3, ENSG00000244086, LOC102724877, NAT14, PRKAA1, RNA5SP52, SYDE1, USP33, TSNAXIP1, AC015849.4, ENSG00000258668, SLC4A8-AS1, USP3,
RTN4RL1-AS1, SEC23IP, SNORA63C, CARMIL1, DMBX1, AP003559.1, ADGRG5, CCDC43, TP53BP2, ENSG00000273674, MIR4790, ZNF548, DMRTA2, RNF169, HDGF, ENSG00000259434, ENSG00000235586, MT-ND4, ZBTB44, GFOD2, EGFL6, HLA-B, VMA21, ZNF469, DELE1,
ENSG00000183929, RPS24P10, CD81-AS1, EPSTI1, POM121, COPZ1, EIF2AK3-DT, ENSG00000259925, POU4F1, MIR574, ACOT2, ENSG00000214077, BCL2L1, APLP2, AC093424.1, GSG1, BCCIP, GAP43, PTH2R, YWHAQP5, MIR1260B, NFKB2, PPM1L, FADD, RNPC3-DT,
ENSG00000267552, CHCHD2P1, ENSG00000250222, ENSG00000170089, AMBRA1, ADAMTS20, ZNF594-DT, DNAJC25-GNG10, AL357054.4, COG3, ST18, CCDC71L, MAPKBP1, KRT8P33, PER3, ENSG00000258376, ENSG00000179038, CBLN2, TRARG1, C8orf88, ZFTRAF1, CELA3B, RNU6-999P, VGLL4, AC005789.1,
JCAD, ENSG00000273004, SPATA17, CXCR3, AC018926.2, ENSG00000064489, ENSG00000226396, RAB1A, ENSG00000223813, MESDP1, FAM76B, CHD1L, ENSG00000259341, AOPEP, FANCA, IGHV1-18, ENSG00000258785, SLC38A11, DORIP1, AC073525.1, ENSG00000269755, ENSG00000271018, GCNT3, AC097639.1, ADGRL1,
UFD1-AS1, S1PR3, SSR3, ZMYND19, H2AC2P, AC090912.1, TDRD1, LINC00540, BBLN, ERAL1, ECE2, RNU6-1276P, ENSG00000238150, PFKP, SUMO2, CABYR, RNF39, ENSG00000253785, ENSG00000232535, LOC102724159, AC020659.2, TMED3, ST20, SDHAP3, ZNF652,
GGA1, LINC00885, AL031710.2, ARMC10, BCKDHB, MIR601, SPATA33, IFNAR1, AC068295.1, RNF138, FGL2, DLST, ST8SIA2, ENSG00000263370, PPFIBP1, ENSG00000237451, CD69, LAT, SYT8, ENSG00000266202, SLC16A14, GNPTG, ENSG00000272869, PRRX2-AS1, ENSG00000251301,
ENSG00000232789, ENSG00000237054, ENSG00000235901, PKN3, RAG1, EHMT1, LOC124900448, FAM114A2, NCOA3, TP53INP2, C9orf43, USP36, ENSG00000279699, ZNF506, EIF1P4, ENSG00000237307, HCG25, SUSD1, ENSG00000261485, KHDC4, PTPRA, ANKRD36, ENSG00000203497, AC106874.1, PURG,
AC092118.2, MAOB, CHCHD2, ENSG00000237861, GHDC, DLK1, PACRG-AS1, PCYT2, IQCK, LOC105373418, LOC101928965, ENSG00000260274, SOX12, NFIA-AS1, GLDC, LINC02936, GGACT, DDX3Y, VTRNA1-2, SNHG20, LARP4B-DT, SLC30A4, ENSG00000236156, TMEM184B-AS1, MTRES1,
SETD5, NPHP3, ZNF217, MIR589, BAMBI, TRGV2, SH2D4A, COPRS, MCAT, ZNF267, ZNF75A, AC090617.1, ENSG00000283355, CCN5, RDM1P5, TMEM213, PTPN7, CLN8-AS1, ELMO3, ENSG00000230061, ENSG00000186854, CNTN1, WDR48, PRMT6, SCTR,
ENSG00000213018, AC092070.3, MPP3, LINC01748, PPP5C, ZNF282, NPNT, DHX40, OFD1, MEMO1P5, EXTL2, SLC12A9, DIABLO, AL592166.1, CYP3A43, TTLL8, CEP19, GGTA1, ENSG00000276431, BAG3, CR786580.1, AL137026.1, PHF14, TANC1, LSM3,
KRT10, TOP6BL, ESPNL, ZNF549, MTND2P40, GRIK1-AS3, SLC12A1, UCHL3, ENSG00000260101, ENSG00000228098, ENSG00000204121, TMEM108, CAV2-DT, ZBTB9, MAGI2, ESRRG, RNU6-565P, MYO5B, ENSG00000185960, TGFBR3, AHSA1, ERI1, LOC105376892, PPP2R5E, SCHIP1,
CX3CR1, ENSG00000268357, LOC124900421, NDNF, AC068790.6, DBNDD2, AC123912.2, PHF13, ENSG00000249830, AC008871.1, AC003092.1, PCED1B-AS1, ENSG00000227946, AL158071.4, BGLAP, LOC105375753, G3BP1P1, UBE2G2, PABIR1, ENSG00000226028, CGB1, MRAP2, TBXT, FAM81A, PTPN21,
KARS1P1, CYB561, ENSG00000252410, PPIE, DENND2A, PRKCZ, SENCR, TLE1-DT, SHARPIN, GM2A, APP, MIR3913-1, LINC00383, BOLA1, GPR180, SLC23A1, LOC101927769, ENSG00000279474, BACE1, GFM1, SNORD59A, SHISA9, ENSG00000267629, BCL7B, PHF3,
RNU1-31P, KLHL22, TRAJ23, STK3, SELENON, MPST, RBL2, AC007249.1, PPIL6, BEX5, PEX5L, LINC01962, SRGAP2, LINC00200, WDR93, AGFG1, LOC105372132, ENSG00000260031, CSNK1G2-AS1, SIM2, ARHGEF38, MYO9B, CD82, ENSG00000272677, EPC1-AS1,
KCNG2, RN7SL3, KCNIP4, TMEM215, ENSG00000228445, RNU6-89P, TSPAN2, CLN5, TSNAX-DT, TMEM50A, PHLDB2, AKAP1-DT, MPHOSPH10, TMEM68, MATK, AC009686.2, ARL5B, SYT7, TCP11L2, CCDC158, HOXA11-AS, SUSD5, AC122719.2, ENSG00000237530, RPL26P4,
ENSG00000269354, PSD2, SLC2A14, AC023300.1, PMAIP1, VPS36, ODF2L, TYMSP2, SATB2-AS1, MYRIP, TRIDDENT, LINC01260, ENSG00000227313, ENSG00000231584, LINC01126, GAA, ZBTB7A, LOC124900379, SPIN2A, XRN2, ZNF534, SNORD116-9, AC012464.3, IGFLR1, AC211476.2,
LINC01098, AC009097.3, H4C6, ADIPOQ, MVB12B, SHCBP1, XIRP2, SRP72, TRAV8-6, NKTR, ENSG00000254308, GUCY1A1, QPCTL, RBMX, PDE3A, TTPAL, ENSG00000240621, TNFSF12, ENSG00000235354, ENSG00000250362, AC243960.3, TSNARE1, ZNF570, MACC1, SLC38A1,
ENSG00000225506, STKLD1, PPP4R3A, LOC101929270, GMIP, NCBP1, ENSG00000279988, AC023389.1, LY6S-AS1, MTTP, AC012306.2, LINC02577, AP002815.1, TNFRSF12A, ILRUN-AS1, BMS1P4-AGAP5, BCL10, SLC32A1, ANKRD39, ENSG00000261719, ENSG00000248807, RBM11P1, SLC2A10, RNU4ATAC15P, DUSP28,
AC012150.1, DDX55, COL20A1, ENSG00000249096, EIF5, NHSL3, BOD1, TEKT3, BEST1, AGK-DT, NOVA1, ENSG00000215311, C22orf46P, CCDC116, PDSS1, ZNF749, CLPTM1, UPF3B, GABRE, MIR455, NTM, LRRC4, DTX3, LINC00362, RBMX2,
GPN3, NPC1, TSEN15, CD28, SORBS2, UGT1A5, ENSG00000275419, TNFRSF10D, ENSG00000240477, BSCL2, KIAA0825, CACHD1, SCAMP5, ENSG00000271576, MGST1, ENSG00000270993, SLC7A1, JADE2, ENSG00000272679, AP000769.2, EEA1, GORASP2, QPRT, RASGRF2, ENSG00000224167,
AC007384.1, PCDHGA10, PDE1B, ENSG00000278973, ENSG00000228323, ENSG00000280287, TMEM18-DT, LRP4, CYP2T1P, VPS13A, AC005618.2, UBE3D, MED28, ENSG00000213133, AC023034.1, ENSG00000249079, YIPF2, MCOLN3, HDAC3, KLF4P1, DUSP11, RNA5SP84, MYO7B, ZNF627, COL4A3,
ELMOD1, LOC124905119, LOC124900555, AAGAB, ENSG00000273249, TNFRSF1B, ZBED3, OXR1, GDF11, SSR4P1, TCF7L2, DSCR9, EIF5A, AHI1-DT, LGALS4, LZTS2, GYPC, FAM169A, LSP1P4, PRKN, LAMP1, SLC37A2, ENSG00000282940, CAMK2A, SCAND3-AS1,
MEIOC, ENSG00000274647, CILP, ENSG00000256982, RNASEH2B, AC021534.1, C1QL1P1, ENSG00000254120, XRRA1, GTF2IP4, ENSG00000217372, SEZ6, ATG10, MAP2K7, RPGRIP1L, ENSG00000258665, ZNF133, PRKDC, TAGLN, FAM222A, CKLF-CMTM1, CDHR1, ENSG00000253921, ENSG00000119812, KCNK3,
BRINP3-DT, LOC646012, EMC6, IL18, AL121906.1, DANT2, METTL18, LOC105375924, HNRNPR, ENSG00000228624, CRADD, KAT7, RILP, ENSG00000220130, PRDM10, SLC6A2, AGPAT1, UQCC5, LINC00941, NIPA1, ABL1, TTL, AL606468.1, NEMP1, CTSD,
DNAJA4-DT, FZD4-DT, MAK16, SLC25A20, TRGV1, AC068189.1, DSCAM, LRG1, ENSG00000247699, TSPAN6, SPDL1, ENSG00000269388, ADCY9, AC027307.3, ENSG00000229388, ENSG00000223495, GABPB1, FOCAD-AS1, TMEM14B-DT, FTSJ3, ENSG00000176700, LINC02643, GRK3, TRGVB, FAM234B,
PTRH2, STX3, ZKSCAN2-DT, AP002802.1, AC006003.1, AP003064.2, CYP4V2, TRAPPC6B, HABP4, ZNF692, ENSG00000271119, LINC02210, LINC01612, ZMAT1, ENSG00000233008, ENSG00000225675, TCEA2, ZNF597, MIR3140, GRB10, FUT9, EPHB3, ADTRP, SSBP1, TMEM144,
COL23A1, PPARA, AC114341.1, CACNG8, PCSK1, WNT9A, AL359551.1, ASRGL1, ZYG11B, PAXBP1, PARVA, AC007228.2, DIP2C-AS2, ENSG00000283123, LOXL2, SCYL2, NUTM1, TVP23B, PLAUR, RNU4-73P, ZNF789, VPS35, RPL41, AC022509.3, NR2F6,
SLC17A8, RNU4-89P, CDH17, ERCC3, LRRC63, BEST2, ENSG00000254973, DNAJB6P5, ADSS1, DNAJB1, WDR49, RPL7L1P21, AIG1P1, KCNK1, ACLY, IFT46, PTGS1, SENP8, LINC01056, ENSG00000236349, RDM1, RPLP2, ENSG00000259467, GPN1, FAM218A,
TFAP2C, CDCA3, AC016526.2, AC021188.1, ENSG00000159239, DHRS4, LUC7L2, AP001107.3, SYT17, CMTM4, LINC02024, MIR4734, ZNF107, USP2-AS1, ENSG00000283245, AP001412.1, MRPS25, C2CD2L, TMEM254, PARG, RINT1, ENSG00000257878, RBMX2P1, PHF21B, ENSG00000175741,
ENSG00000181741, LOC105371062, LOC105370455, ADGRB1, GLB1, AC009065.6, RNU6-1216P, ENSG00000266673, SHLD1, BCAT2, NLGN2, GLTP, ICMT-DT, CHST12, AP3S2, CSGALNACT2, ENSG00000233639, SPIN3, GJC3, HMGN2P26, RNF13, OSBPL3, DNAJC9-AS1, HMGN1P5, DRC2,
CSGALNACT1, FAM167A-AS1, STT3A, CENPV, SLC25A48, CTSB, MOV10L1, WSB1, CKS1B, ENSG00000283625, ALKBH7, LINC02610, TMPO-AS1, AP001267.1, MGRN1, LOC124902629, GTSE1, ENSG00000232851, ELAPOR2, RPSAP52, TRPT1, PTH2, LLPH, ENSG00000232743, ENSG00000255236,
ENSG00000231196, STX1B, MIR6504, MAPK8IP3, WRN, ITGA2, GTF3C6, RN7SL492P, ENSG00000271711, FNDC11, LINC01132, AC009127.1, PROSER3, ENSG00000258311, PLSCR3, COQ9, MYO1D, ENSG00000272525, SACK1H, MTX2, DHX29, AC104365.3, LINC00112, SLC6A19, FAR1,
UBE2E1, ENSG00000272502, YWHAZ, ENSG00000213277, CENPUP2, ENSG00000226912, AL356259.1, ENSG00000258658, PDPK2P, SPTLC1, AC069148.1, AC009133.3, DGUOK-AS1, GTF2F2, RN7SKP258, ENSG00000230415, PASK, TMEM244, TC2N, ACBD5, C2CD5, TRIM11-AS1, CXXC1, ANP32D, SAP18P1,
EIF3A, MORN5, KMT5AP2, TRDD2, ENSG00000229162, SPTY2D1, SREK1, ZSCAN16-AS1, ENSG00000280167, ENSG00000259699, SPMAP2L, Metazoa_SRP, AL122008.1, IRAK3, MTPN, IL17RA, GTF2A2, C6orf141, CXCR1, H2AX, HRH3, ENSG00000256704, CDH22, OTUD6B-AS1, GPS2P2,
TMEM128, ENSG00000268957, MTDHP4, ENSG00000253213, MFAP4, AL645608.5, ENSG00000278077, LRIG3-DT, GLIDR, NUDT21, MIR4537, PATL1-DT, ENSG00000223935, DGCR8, UBA3, ENSG00000281269, PRRC2B, PRR27, EXOC3L1, BUD13-DT, ENSG00000250644, TBX3, UFSP2, C4orf17, FSTL3,
LINC01572, CLASP1, SMAD5, ANKRD2, GATD1-DT, HELQ, KLHL5, ZNF587B, NSMCE4A, DGKQ, CALM2, DPH2, HDHD5, CD82-AS1, GCC2-AS1, NUDT16-DT, ZMAT5, CD22, SKOR1, ENSG00000226949, ZNF793, NTSR2, AC123912.1, VAPA, RBX1,
ENSG00000237453, ASPNAT, RAC1P7, LOC105375614, SUPT4H1, RIT1, C2CD4C, ENSG00000260093, ENSG00000276784, TBCEL, SHC4, ENSG00000237417, C19orf25, MIR6089, SLC30A5, NPRL3, SERAC1, TAS1R1, ENSG00000227227, LINC01337, WDR5, SLC39A6, DPH6-DT, COL18A1-AS2, DDX19A-DT,
KIAA1217, DZIP3, ANO1, AACSP1, MIR629, HIST2H2BB, FOXB2, EDN1, NOCT, AL589642.1, ENSG00000187952, CCDC159, PITPNM2-AS1, TRIP10, SIGLEC15, AL133297.1, ENSG00000268784, HGH1, DIS3L2, OS9, MRPS22, LINC02931, ZFPM2, ENSG00000280244, AL135960.1,
HINT2, AL133410.1, ACVRL1, LINC00904, SNORD116-4, AC026770.1, NECTIN2, MIR760, WASH3P, ENSG00000253582, ZNF232-AS1, C5orf15, HIF1A-AS3, FOXG1, ENSG00000269153, LINC01234, ENSG00000213881, GTPBP8, OXTR, MARVELD1, ENSG00000271064, PPP1R35-AS1, P4HB, ZFPL1, ENSG00000251439,
LRRC37A17P, GAS6-DT, PRKAG3, CCNF, ARRB2, ENSG00000269516, DPY19L2P2, ENSG00000254966, ATM, FARS2, P4HA3-AS1, FAM228B, CLIP4, EMC9, MSH3, AL356652.1, PLEKHA2, SKOR2, ENSG00000279689, GALR2, RMP64, RDXP1, ENSG00000233937, NRBF2, ENSG00000227725,
KSR2, IQGAP1, ZBTB21, RNU6ATAC, ECT2L, ABHD15, ENSG00000242314, MIR3928, ENSG00000227028, LNCATV, C19orf73, CEND1, ENSG00000264668, SIX4, BX072579.2, PEX19, MYLK, RN7SL234P, FIGNL2-DT, ENSG00000267002, AC019209.3, RGS3, MIR7-3, C14orf93, SLC66A3,
LINC02712, TLL2, LINC01775, CENATAC, ENSG00000266473, ENSG00000227468, MYL9, EFCAB7, RREB1, LRBA-AS1, EIF4A1P7, ENSG00000237298, PNPLA3, GON7, MYMK, RPL10P7, TMEM9, SNORD48, SCN7A, ZMPSTE24, AP001172.2, MKNK1, ENSG00000251624, AC127024.6, CDK5R1,
AL451137.2, IL12B, RASL11A, TEAD4, GAS1, STK26, ENSG00000238166, HSPA4, GDF9, HIPK1, LOC646548, MYL12A, ENSG00000254924, IGSF3, SMAP1, METTL13, FST, CPXM1, KLHL21, ENSG00000272921, ENSG00000268942, ENSG00000269859, TOMM6, PRKD2, TTC22,
TLCD3B, TRCR1, KIF6, PDXK, NR2F1-AS1, KIRREL3-AS3, SLC30A2, PCDHGB1, AC067930.1, MRFAP1L1, ENSG00000255073, ENSG00000232059, SSTR2, CFAP119, AC007223.1, AC022509.4, HM13, MAP3K8, AC078846.1, HYAL3, AC025048.1, ERO1A, ENSG00000280245, ENSG00000241418, EFCAB13,
MAP1LC3A, KLHDC8B, VEGFA, ENSG00000233871, U47924.2, GGN, TGFB1I1, ENSG00000275613, KCNJ5-AS1, ENSG00000268723, INPP4B, CYSRT1, ENSG00000279609, FAM135A-AS1, ENSG00000279344, MRPL21, MIR656, AHI1, ANKRD13A, ST7-AS1, PEX3, TTC13, CR1L, LGI2, CNTNAP5-DT,
MRPL30, MIR200A, TMEM87B, WASL, KNL1, RPS3A, ENSG00000259346, MTHFD1L, IFITM3, ZNF784, IL17RC, NUDT15, CEP70, LMNB2, ENSG00000224388, TMEM134, TM6SF2, MAX, TRAK2, LOC729732, PPFIBP2, NES, MAGEH1, CCDC24, MACF1,
PLXNA1, RNF157, RNU2-4P, AATBC, AC124312.5, RP2, AC097641.2, RBM47-AS1, ENSG00000232783, CFAP300, LRRC52, PTBP3, AC007491.1, ALCAM, UAP1L1, TSPYL2, AL021707.3, FTH1P10, FAM111A-DT, ARL4D, DDX39B-AS1, YBX2, KIF23, ENSG00000269069, ELMOD3,
AL161645.1, C8orf34, AL121885.1, IRAG1-AS1, ENSG00000259799, ADPRH, ENSG00000276670, MIR1180, PAIP2B, EXOG, ARHGAP28, GSTZ1, LHFPL7, MED12L, RNU6-1008P, LOC124904687, MAPKAPK2, PIGC, MIR7150, ENSG00000260584, THTPA, HAUS5-DT, UBA52, ADAMTS13, LIME1,
ENSG00000120709, NDUFAF6, ENSG00000257818, ENSG00000279569, NMT1, ENSG00000259416, NEDD8, RN7SL346P, C10orf88, CSRP1, ENSG00000245330, ENSG00000235911, PDE8B, OOEP, ENSG00000228791, ZBBX, ENSG00000267497, NRG1-IT1, SH2B3, LRRC8C, DNAJB5, HSPD1, AC007383.3, ANXA3, BIRC3,
CLPX, TPCN1, ZNF22-AS1, MIR4425, COA3, EMP2, IVNS1ABP, PRNP, HSDL1, WDR47, MINAR1, ENSG00000236636, SIGLEC11, AP001922.6, CHST4, PPHLN1, PA2G4, SESN2, ZDHHC2, SLC25A30, OSGEPL1, AL158151.3, NDUFC1, VHL, ENSG00000122872,
MIR3675, AC084398.2, MIR205HG, ENSG00000177776, STMN3, NOG, DLK2, NAPSB, PDE9A, ENSG00000236136, ENSG00000228175, SFTA1P, WDCP, DNPEP-AS1, GGT5, HNRNPUL2-BSCL2, ENSG00000280211, CINP, LOC100422497, ART4, H1-5, AL135905.1, AL024474.2, SLC24A1, KRT78,
MIR6715B, TTC28-AS1, MIR6750, SERINC2, PMPCA, RPL10P15, ARHGAP11B-DT, ZNF875, EPCIP-AS1, CCDC63, RNY1, ENSG00000224430, CFAP61, RNY4P9, LRRC3B, PSMA1, RAB37, PGLS-DT, RPL36AP35, TNKS2-DT, ZNF680, SPIN4, SNORD107, MIR26A1, BISPR,
CR1, ENSG00000270610, CMKLR2, RPS15AP1, DHFR2, FAM117A, PRRT2, TPST2, FZR1, WDSUB1, ENSG00000269139, AC007638.1, ARPC3, FHDC1, ZNF248, SLC25A12, CHD5, BTN2A3P, MIR638, ENSG00000254497, SNRPD3, SLC10A3, RNU6-1236P, SEZ6L, ENSG00000266994,
TEX30, RNVU1-17, ENSG00000249378, PRAMEF14, ENSG00000258038, SQSTM1, RNU7-90P, TTN, RAG2, AC092567.1, ENSG00000268729, COX5B, ENSG00000248517, RMP24P1, SYT11, TMEM14B, MYBPC2, LINC02418, DAD1, MEI1, RAPH1, FHL1, ENSG00000231466, MIR6776, ENSG00000260493,
SFTPB, ENSG00000224318, PPP1R11, TDRD6, ENSG00000230992, NAPEPLD, ACYP1, NDUFS6, CABCOCO1, APC, NKPD1, LINC02366, ENSG00000280262, SPINT2, ENSG00000274864, SNORD115-44, NDUFS7, ITPRIPL1, LRRC78P, RNU6-240P, ENSG00000267905, MIR486-1, MLH3, ENSG00000237716, HSCB,
ATXN10, LOC100421622, L3MBTL1, LOC124900192, ENSG00000229237, PITX1, SLC51A, LILRB1, ARID5A, SLC66A2, IL1RAPL1, DRC9, CALCOCO1, CSNK1D, ENSG00000175170, MT1X, ZNRF2, EVPL, IL19, CDX4, GRWD1, CAP1P2, CIDECP1, THAP12P3, PCDHGB5,
XKR6, CNN1, MIR6715A, LRRC34, PRDX1, PLA2G4E-AS1, SPTSSB, AL359237.1, ENSG00000277188, GABRB1, LRCH3, SIN3A, VN1R2, KCNIP2, BEX3, CTAGE7P, C2orf76, COMMD4, MAP4K2, AC009522.1, ZNF189, DPM1, PDIA6, TSC22D3, DNAJB13,
TRIM17, WDR82, HPS5, PAPLN, ENSG00000237085, HDAC4, ENSG00000263219, ENSG00000268790, FAU, KRT18P59, TM9SF1, CTBP1-AS, BRAFP1, IDNK, MLYCD, CACNA1B-AS2, SDAD1P1, AP5Z1, NELFB, GNGT2, AC022784.6, TMEM143, ENSG00000214330, BCAR1, H3P1,
NRF1, PRAMENP, TXNIP, AC010731.2, PCDH1, PPP1R35, MYDGF, PSENEN, KCND2, AGBL3, FAM227B, MED22, ENSG00000213172, BCO2, AL139142.1, TINAGL1, AC006449.6, TUSC3, AL596244.1, RNU2-10P, ENSG00000267827, USP17L24, ALDH9A1, SAMD4B, SYNE3,
OLFM3, ARPC4-TTLL3, SMC6, ZNF341-AS1, CYTIP, CDC42SE1, ENSG00000227110, NYNRIN, USP5, LOC105370489, ENSG00000228143, TSKU, LYSMD4, PYM1, STX18-AS1, GRIFIN, ENSG00000242552, AC051619.4, ENSG00000280987, VEGFC, KIAA1549, ENSG00000225216, NDUFV3, TMEM200B, ENSG00000267360,
HTR2B, FOXJ2, ENSG00000239941, ENSG00000271918, MIR221, ENSG00000278513, ZFP57, SECISBP2, HTRA2, AC005618.1, CPLX2, ACOX2, TEX28, ZNF90, LCN9, HIVEP1, DENR, FAT3, PTH1R, ABCC12, RNA5SP465, MRGPRE, KRT79, LOC124900522, AC008622.2,
LPXN, ENSG00000244036, VASH2, ENSG00000274322, ENSG00000269421, DNAJC12, TAB2, SASH3, ENSG00000263934, ATF4, ENSG00000273269, AC022784.3, AC005324.5, AP002770.1, UBTD1, DNTTIP1, ABLIM1, ENSG00000259349, MATN1, PTGIS, ENSG00000261717, CYP2R1, ZNF264, SYF2P2, SLC16A6,
FH, TRBV29-1, TMEM120A, VPS13D, EBI3, IL17D, ENSG00000228044, ENSG00000266356, ENSG00000253227, FSTL5, ENSG00000252211, ENSG00000279340, HOMEZ, DLGAP1-AS3, N4BP2L2, DNAJC7, TXNDC12, A1BG, NDUFS2, RBM33, NPTXR, ENSG00000239408, RNF38, COL6A5, ZMIZ1-AS1,
RIMS1, BMERB1, EIF4A2, OAF, SUCLA2-AS1, LYSET, ZNF814, AC021483.1, COG7, TAGLN2, AD000671.3, TRIM60, ENSG00000249898, HP1BP3, DSC2, FNDC5, RPL21P2, AIRE, SEMA4B, ROBO4, MIR5695, TMEM86B, AC004637.1, AC090559.2, MRPL58,
MYL12B, PID1, RPA2, GAS2L3, ENSG00000229919, ANKLE1, EED, NWD1, AC004875.1, SDF2L1, CERS4, SLC6A15, TATDN2P1, AC117498.1, LINC01587, ENSG00000213148, POLE3, TTC39C, ENSG00000206828, CCDC146-AS1, LINC02572, DSCAML1, ENSG00000225329, TMOD1, TSLIG3B,
LRRC42, ENSG00000170919, TANK, LINC02947, ADH5, TMT1A, MAP4K3-DT, TJP3, GANC, ENSG00000260082, RNU6-270P, HLCS, S100A14, ENSG00000235489, ENSG00000228998, SRPK1, CST7, RNA5SP442, LZTS1, F10-AS1, MAGIX, DAB2IP, ENSG00000267001, VNN2, NBPF1,
CCDC192, NAT10, ENSG00000228007, SLC9A1, LINC03125, TMEM238, AC010525.1, COL6A1, SIAH1, GPR166P, CEBPE, CDRT15P3, ZNF775, ZNF273, MRPL55, COXFA4L3, KRT72, MRPL38, ATP6V0E2-AS1, TNFSF12-TNFSF13, CETN1, PITPNC1, CCDC17, KCTD3, ENSG00000226853,
LOC105375992, GATAD2B, ZMAT4, SLC25A27, KARS1, DHX57, ATP6V0CP3, PKNOX2, SYT2, MTFR2, AMACR, ZNF316, F11-AS1, ENSG00000226515, SEH1L, AC022726.1, ENSG00000268133, CACNG5, BCR, TRBV13, ENSG00000279691, ENSG00000272476, TLX3, CHGA, OLA1,
ENSG00000267990, H2AC10P, ENSG00000225870, ULK2, GOLIM4, ENSG00000250357, ENSG00000243810, ENSG00000259275, NCBP2AS2, AC015712.7, KRTAP13-5P, ACTA1, PGLYRP1, NCOA5LP, MYOZ3, FAM120B, ODAD3, RN7SL647P, AC093817.1, ZNF75D, MIR6790, CYBRD1, LAPTM4A, AC148476.1, AC104564.3,
HCCS, NCOA1, AL450468.2, ENSG00000269749, ZDHHC11, SOD3, LOC100420879, SCHLAP1, PHGDH, VPS37D, ENSG00000225603, DENND4C, RN7SL274P, CEP126, ENSG00000216316, EIF4A1, UNC93B1, AL354892.1, RNU6-975P, HERC2, ENSG00000225640, AP002807.1, MIR145, ENSG00000271853, FANCD2,
ENSG00000229291, ENSG00000273297, MYCBPAP, ENSG00000244479, AC092807.3, TRNP1, ENSG00000275448, NEGR1, GJA3, UGT1A12P, ENSG00000279066, ZNF783, PFKFB4, NDP, SPTAN1, TUSC2, NUP210, GDAP1, AC011731.1, LINC02671, UBAC2-AS1, NME9, ADRA1A, FAAH2, CPB2-AS1,
ENSG00000242520, CCDC170, PATL1, ENSG00000280904, DNAI1, ALDH1A3-AS1, FXN, AC145285.3, MTHFSD, PRKG2, H2BC17, WDR45, PF4V1, DIRAS2, POU3F1, RNA5SP456, AL662844.4, STK25, RNLS, CCDC30, BMS1, ENSG00000240050, RNASET2, SLC22A17, PPA1,
KCNMB3, ZNF398, ENSG00000277737, DRAP1, GZF1, UVRAG, SGSM2, PDCL3, OTUD6B, ENSG00000231808, MBTD1, MAP2K3, SNORD116-3, ENSG00000277112, ENSG00000279565, ENSG00000255508, B2M, POLR2C, ZNF667, AC148477.4, LOC124900372, CCDC38, FOXL2NB, RGL2, KCNAB1,
Z95114.4, TLR10, ENSG00000249494, C9orf163, CREB3, WWP1, PSMA3, MCCC2, MIR3973, ENSG00000213630, TAPT1-AS1, AC007881.3, TXLNA, RIPPLY2, GRM1, BICRAL, DCAF4, TRPA1, AL360182.2, HHIPL2, SOCS7, ENSG00000232555, AL672277.1, TMEM43, ACSL6,
TMEM98, PVR, TUT1, LOC124902923, ERVK3-1, GLI3, DEPDC4, AC068492.1, TACC3, PPP2R2B, TEX53, AC007950.2, MYH9, ARHGAP40, UBE2O, ENSG00000267506, COL27A1, COPS8P3, TTC24, MIR4740, MLF1, CA15P1, ACTR3, AC099524.1, INA,
SLC37A1, AR, BRSK1, ENSG00000267336, UNC45A, GK, MYBPHL, LOC729532, SPON1, RN7SKP4, CHKB-DT, ENSG00000254496, SLC22A31, MUCL1, SIGLEC17P, IDS, ENSG00000265698, NMNAT3, ENSG00000255641, GNG8, AC018878.1, CYTOR, NSMCE2, BAALC, MIR1302-3,
NME2, LCMT1-AS1, ANGEL1, ZNF792, RFX5, TRAV5, ENSG00000280368, AL008718.2, AP001046.1, CCDC6, ENSG00000249808, IRF2BP2, PARP6, GPRIN3, RPL31P33, VWA2, ZNF646, IKBKE, ENSG00000279295, IGF2BP2, ME3, AC110769.1, KCNG3, AC078929.1, ZGPAT,
LRRC61, PSMA5, ENSG00000275646, MPP2, FASTKD5, H2BC21, HERPUD2, ENSG00000283627, SLC25A26, NRSN2, LOC105377198, TRAM2, ENSG00000230155, ENSG00000260526, CD2AP, OTULIN, ABCA13, ENSG00000260624, CXXC5, SPN, SCGN, AL358933.1, AC068025.1, SLC5A4-AS1, ENSG00000260976,
CYB561D1, AC040934.1, GRM5, DENND1C, ELAVL1, AC009108.2, MALSU1, TBX18, TRDV2, USP31, CCDC181, MT-CO1, POLA2, RNU6-170P, GTPBP2, AC013724.1, MIR1470, C10orf143, TKFC, SRSF5, TRIM27, MYH10, ENSG00000152926, ENSG00000236648, ENSG00000266441,
MYO5C, NLRC5, ITGB1BP1, AL731577.1, ENSG00000279084, CDCA7P1, ITGB2, OTUB1, BMPER, HROB, SOX18, SUCLA2, RBIS, SEC61A1, MTX3, ENSG00000268230, SNAP25-AS1, ENSG00000164393, ZSCAN5A, ENSG00000280345, ELMO2, ELL3, AP001062.2, ITIH4, RPL30,
SRP9, ENSG00000277599, FAHD1, ENSG00000179342, AC005614.1, ENSG00000214999, XNDC1N, AC109349.1, TEDC2-AS1, NIFKP8, IGF2BP3, ERVE-5, ZNF362, HEPH, OTX2, ENSG00000262304, ENSG00000253507, MCRS1, TRAV6, CAMK2B, THOC6, ARMC3, RN7SL81P, FGD2, ENSG00000279222,
ENSG00000255182, RCL1, ENSG00000260774, ENSG00000257564, JAM3, LINC01684, FER1L5, HAUS6, GPRASP1, HSD3B1, AC082651.4, RARS1, NRG4, PHKB, ZNF322, POMK, COMMD8, ZNF529-AS1, RALGAPB, WFS1, THAP5, ENSG00000238049, CLPP, PPP3CA, ERAP1,
CHRNA2, CCER1, TRAP1, AC093074.1, BIN2, MIR135A1, ELAC1, CBX7, LUZP2, ENSG00000233797, NCF4, KLRG1, ENSG00000272888, EMP3, ENSG00000267121, ZCCHC2, SAXO2, PPRC1, KLHL32, MAP3K13, MOB3C, MMUT, RAD54L, OR9G2P, GCH1,
CCL17, AC073575.2, ENSG00000279339, GSX2, AC084211.1, ENSG00000226041, STAR, CHI3L2, ENSG00000178082, ENSG00000279075, CCL4, ECHDC2, PIH1D1, FBXO42, ZNF185, ENSG00000235189, STAG3L5P, ATP2A3, ORMDL2, DCXR, JMJD4, RPL28P5, TACR1, RABGGTA, RNF180,
FMR1-AS1, RAB20, CDH20, ECD, ENTPD7, POTEA, DRC1, KBTBD11-AS1, BRWD3, ENSG00000231547, PARP4, ADAM3A, AL357078.1, WASHC4, RNF130, ALG9, LINC01843, NOP58, RNU4-49P, RNF216P1, MASTL, PRICKLE2, TMEM37, ENSG00000256963, ENSG00000240790,
RN7SL479P, HSPA5-DT, HMGN5, ENSG00000224806, APOBEC3H, TNFSF13B, MADD-AS1, UGT2B15, F2RL3, ZFYVE27, CCDC33-AS1, PPP1R12B, GTF2H1, MRPS11, DYNC2LI1, WIZ, ENSG00000215802, RBP5, TNRC6C-AS1, ENSG00000243583, FGF5, EXOSC3, MIR4742, C18orf32, LINC02128,
ENSG00000280363, MIR4436A, XRCC3, SARM1, GGPS1, AC005625.1, SNU13, MIR652, AC073508.3, EIF4EBP1, CYYR1-AS1, MYH14, ENSG00000280215, OAS1, KPNA5, BMP8A, ENSG00000218596, SAP30L, TUT7, SNRPC, KLHDC10, SOX5, TMEFF2, AC105219.2, TMEM14A,
IL12A, MSLNL, SEPTIN7P11, RGCC, CGGBP1, ENSG00000254279, ENSG00000227838, AC023511.1, POLRMTP1, GVQW3, FMNL3, SURF2, AC068473.5, HIGD1B, MARCHF2, ENSG00000259953, SCO2, UBA1, TMX4, INHBC, C1QTNF8, CEACAM8, ANKRD6, ENSG00000280338, ENSG00000111850,
SIGMAR1, CD37, DBF4B, TUBA4B, ACTR10, CSNK1G2, DAO, AVPR1B, NKX2-3, SPOUT1, FRY, RNU6-117P, VPS26C, ENSG00000240992, NPLOC4, ENSG00000256943, SCAMP1-AS1, TRIM39, ENSG00000261761, MTA1, PCSK6-AS1, RBM45, BRME1, CRPPA-AS1, UQCR11

Factor: TRIM28 (tripartite motif containing 28)
